Phenotype: metathoracic tibial bract
Species: Drosophila melanogaster
Database: FlyBase phenotype annotations (phenotypic class, or the anatomical structure affected)
Description: Any bract (FBbt:00005180) that is part of some metathoracic tibia (FBbt:00004709).
Identifier: FBbt:00004445
Parent terms: is a bract; part of metathoracic tibia

Genes whose perturbation gives this phenotype (3):
- Dll (Distal-less): Dll<17> (somatic clone) PMID:9303541
- dsh (dishevelled): dsh<1> PMID:8149913
- RasGAP1 (Ras GTPase activating protein 1): RasGAP1<rI533> PMID:1547500; RasGAP1<B2> PMID:1547500
